Organism: Homo sapiens
Source: Probes & Drugs

Targets (10):
- BCHE (butyrylcholinesterase): biochemical pActivity 5.02
- CASP3 (caspase 3): biochemical pActivity 4.78
- MAOA (monoamine oxidase A): biochemical pActivity 5.58
- MAOB (monoamine oxidase B): biochemical pActivity 8.75
- NPC1 (NPC intracellular cholesterol transporter 1): biochemical pActivity 5.7
- RAB9A (RAB9A, member RAS oncogene family): biochemical pActivity 5.3
- SENP6 (SUMO specific peptidase 6): biochemical pActivity 4.62
- SENP7 (SUMO specific peptidase 7): biochemical pActivity 5.14
- SENP8 (SUMO peptidase family member, NEDD8 specific): biochemical pActivity 4.68
- TDP1 (tyrosyl-DNA phosphodiesterase 1): biochemical pActivity 5.28

Compound: WAY-307212
